# 1-methylguanosine metabolic process

Organism: Arabidopsis thaliana
Source: Gene Ontology annotations
Aspect: biological process
Evidence codes: IMP mutant phenotype

The chemical reactions and pathways involving 1-methylguanosine.

Genes annotated directly (1):
- TRM10: acts upstream of or within, IMP PMID:20836892

Identifier: GO:0080179
Parent terms: is a purine ribonucleoside metabolic process
